# urate oxidase activity

Organism: Sus scrofa
Source: Gene Ontology annotations
Aspect: molecular function
Evidence codes: IBA biological aspect of ancestor; IEA electronic annotation

Catalysis of the reaction: urate + O2 + H2O = 5-hydroxyisourate + H2O2.

Genes annotated directly (1):
- UOX (urate oxidase): enables, IEA; IBA

Identifier: GO:0004846
Parent terms: is a oxidoreductase activity, acting on other nitrogenous compounds as donors, oxygen as acceptor
